# Inh L1-5 VIP CD27-AS1 - Brain

Organism: Homo sapiens
Source: Enrichr library HuBMAP ASCTplusB augmented 2022
Set type: marker genes of a cell type
Resource: https://hubmapconsortium.github.io/ccf-asct-reporter/

Genes (103):
- N4BP2 (NEDD4 binding protein 2)
- ANKFN1 (ankyrin repeat and fibronectin type III domain containing 1)
- ITGB8 (integrin subunit beta 8)
- CFAP69 (cilia and flagella associated protein 69)
- RP11-484L7.2
- GADL1 (GAD like acidic amino acid decarboxylase 1)
- ZNF813 (zinc finger protein 813)
- DNAI4 (dynein axonemal intermediate chain 4)
- ADGRV1 (adhesion G protein-coupled receptor V1)
- RP11-169L17.3
- USP6NL (USP6 N-terminal like)
- INTU (inturned planar cell polarity protein)
- APELA (apelin receptor early endogenous ligand)
- KCNN3 (potassium calcium-activated channel subfamily N member 3)
- CFAP61 (cilia and flagella associated protein 61)
- RP11-124L9.2
- SMARCC1 (SWI/SNF related BAF chromatin remodeling complex subunit C1)
- TRIM24 (tripartite motif containing 24)
- RDH16 (retinol dehydrogenase 16)
- EML4 (EMAP like 4)
- CCNJ (cyclin J)
- CCDC122 (coiled-coil domain containing 122)
- RP11-455G16.1
- OLA1P3 (OLA1 pseudogene 3)
- RP11-646I6.3
- PCDHB11 (protocadherin beta 11)
- ALK (ALK receptor tyrosine kinase)
- MAP3K1 (mitogen-activated protein kinase kinase kinase 1)
- PATE4 (prostate and testis expressed 4)
- CTD-3006G17.2
- WNK3 (WNK lysine deficient protein kinase 3)
- EFCAB6 (EF-hand calcium binding domain 6)
- ATF7IP (activating transcription factor 7 interacting protein)
- NPAS3 (neuronal PAS domain protein 3)
- CSPG4P12 (chondroitin sulfate proteoglycan 4 pseudogene 12)
- CCDC30 (coiled-coil domain containing 30)
- SRBD1 (S1 RNA binding domain 1)
- DCHS2 (dachsous cadherin-related 2)
- TBC1D32 (TBC1 domain family member 32)
- SPATA6L (spermatogenesis associated 6 like)
- RP11-226E21.4
- ARID2 (AT-rich interaction domain 2)
- ZDHHC15 (zDHHC palmitoyltransferase 15)
- STON2 (stonin 2)
- ZNF670-ZNF695 (ZNF670-ZNF695 readthrough (NMD candidate))
- RPAP2 (RNA polymerase II associated protein 2)
- MBNL3 (muscleblind like splicing regulator 3)
- SKP2 (S-phase kinase associated protein 2)
- RP11-551L14.4
- CCDC62 (coiled-coil domain containing 62)
- SINHCAF (SIN3-HDAC complex associated factor)
- VWA5B1 (von Willebrand factor A domain containing 5B1)
- NPAP1 (nuclear pore associated protein 1)
- CHD1 (chromodomain helicase DNA binding protein 1)
- BCL2L11 (BCL2 like 11)
- EGFEM1P (EGF like and EMI domain containing 1, pseudogene)
- REDIC1 (regulator of DNA class I crossover intermediates 1)
- SOX6 (SRY-box transcription factor 6)
- KRT18P59 (keratin 18 pseudogene 59)
- ZBTB8B (zinc finger and BTB domain containing 8B)
- FAM227A (family with sequence similarity 227 member A)
- WDPCP (WD repeat containing planar cell polarity effector)
- DNAH7 (dynein axonemal heavy chain 7)
- CDKAL1 (CDKAL1 threonylcarbamoyladenosine tRNA methylthiotransferase)
- C6orf163 (chromosome 6 open reading frame 163)
- CEP135 (centrosomal protein 135)
- RP11-111M22.2
- KNTC1 (kinetochore associated 1)
- TPTE2P2 (TPTE2 pseudogene 2)
- ZNF713 (zinc finger protein 713)
- ZNF891 (zinc finger protein 891)
- CDKL3 (cyclin dependent kinase like 3)
- CFAP43 (cilia and flagella associated protein 43)
- TEX9 (testis expressed 9)
- ANKRD36B (ankyrin repeat domain 36B)
- UGT1A1 (UDP glucuronosyltransferase family 1 member A1)
- ZNF616 (zinc finger protein 616)
- GUSBP2 (GUSB pseudogene 2)
- ASB3 (ankyrin repeat and SOCS box containing 3)
- ANKRD36 (ankyrin repeat domain 36)
- IQGAP2 (IQ motif containing GTPase activating protein 2)
- DCDC1 (doublecortin domain containing 1)
- IYD (iodotyrosine deiodinase)
- E2F5 (E2F transcription factor 5)
- RP11-307A17.2
- BRCA2 (BRCA2 DNA repair associated)
- SUCLG2P4 (SUCLG2 pseudogene 4)
- AL023806.1
- WDR49 (WD repeat domain 49)
- RP11-9J18.1
- CCDC171 (coiled-coil domain containing 171)
- ANKRD36C (ankyrin repeat domain 36C)
- NKAIN3 (sodium/potassium transporting ATPase interacting 3)
- TGIF2 (TGFB induced factor homeobox 2)
- STK33 (serine/threonine kinase 33)
- TIGD1 (tigger transposable element derived 1)
- AKAP13 (A-kinase anchoring protein 13)
- C4BPB (complement component 4 binding protein beta)
- TMEM131L (transmembrane 131 like)
- ADGRD2 (adhesion G protein-coupled receptor D2)
- NUP107 (nucleoporin 107)
- ENKUR (enkurin, TRPC channel interacting protein)
- CCDC148 (coiled-coil domain containing 148)
